# establishment of apical/basal cell polarity

Organism: Mus musculus
Source: Gene Ontology annotations
Aspect: biological process
Evidence codes: IEA electronic annotation; IMP mutant phenotype; ISO sequence orthology; ISS sequence or structural similarity

The specification and formation of the polarity of a cell along its apical/basal axis.

Genes annotated directly (5):
- Foxj1 (forkhead box J1): acts upstream of or within, IMP (occurs in trachea epithelium) PMID:14996907
- Fscn1 (fascin actin-bundling protein 1): involved in, ISS; IEA; ISO
- Patj (PATJ, crumbs cell polarity complex component): involved in, ISS
- Prkci (protein kinase C, iota): acts upstream of or within, IMP (occurs in eye photoreceptor cell; occurs in photoreceptor layer) PMID:16267237
- Scrib (scribbled planar cell polarity): involved in, ISS; IEA; ISO

Further genes annotated to more specific terms (19):
Nherf1 Fat1 Foxf1 Crb3 Ptk7 Ift20 Lama1 Rhoa Spag6l Sh3bp1 Myo9a Wnt5a Cdc42 Ttc8 Tcf15 Msn Ophn1 Camsap3 Syne4

Identifier: GO:0035089
Parent terms: is a establishment or maintenance of apical/basal cell polarity; is a establishment of monopolar cell polarity
Child terms with annotated genes: establishment of epithelial cell apical/basal polarity (19)
